Cep170
Mus musculus, miEAA, NPInter mature

microRNAs (8):
mmu-miR-1192, mmu-miR-203-3p, mmu-miR-27a-3p, mmu-miR-27b-3p, mmu-miR-6240, mmu-miR-673-3p, mmu-miR-802-5p, mmu-miR-881-3p
